heart (part 3 of 4)
Danio rerio, ZFIN single-gene phenotypes, by affected structure or process

Blood pumping organ composed of four components: sinus venosus, atrium, cardiac ventricle and bulbus arteriosus.

Identifier: ZFA:0000114
Parent terms: is a anatomical entity; is a cavitated compound organ; part of cardiovascular system; part of pericardial region
Child terms with annotated genes: cardiac ventricle (348); sinus venosus (22); bulbus arteriosus (60); atrium (231); atrioventricular canal (90); myocardium (171); endocardium (62); epicardium (13); cardiac conduction system (27); heart valve (54); sinoatrial ring (1); heart vasculature (7)
Aspect: zebrafish anatomy

Genes whose perturbation gives this phenotype, continued:
- cbfb (core-binding factor subunit beta): (non-functional) AB/TU + MO2-cbfb ZDB-PUB-100719-23
- polr1c: (quality) polr1c<hi1883Tg> ZDB-PUB-060503-2; (quality) polr1c<hi1124Tg> ZDB-PUB-060503-2
- atp1a1a.2: (morphology) AB/TL + MO3-atp1a1a.2 ZDB-PUB-211005-1
- wnt11: (straight) wnt11<fh224/fh224> ZDB-PUB-130410-19
- kuk: (quality) kuk<m484> (AB) ZDB-PUB-060503-2
- gata5: (quality) gata5<tm236a/tm236a> ZDB-PUB-060503-2; (position) WT + CRISPR1-gata5 ZDB-PUB-130410-6; (increased amount) WT + CRISPR1-gata5 ZDB-PUB-130410-6; 25 more
- wdr62: (morphology) WT + MO2-wdr62 ZDB-PUB-220710-15
- chd7: (edematous) chd7<hsi3/hsi3> ZDB-PUB-170311-8; (increased size) chd7<hsi3/hsi3> ZDB-PUB-170311-8; (morphology) AB + MO1-chd7 ZDB-PUB-120301-9; 6 more
- mtor: (increased amount) mtor<xu015Gt/+> ZDB-PUB-190908-3
- actl6a: (quality) actl6a<hi1072Tg> ZDB-PUB-060503-2
- alx1: (edematous) WT + MO2-alx1 ZDB-PUB-121019-16; (edematous) WT + MO1-alx1 ZDB-PUB-121019-16
- yy1a: (morphology) WT + MO1-yy1a ZDB-PUB-160301-1; (spatial pattern) WT + MO1-yy1a ZDB-PUB-160301-1; (tubular) WT + MO1-yy1a ZDB-PUB-160301-1; 2 more
- vars2: (decreased functionality) AB/TU + MO1-vars2 ZDB-PUB-220710-9
- dul: (quality) dul<th34> ZDB-PUB-060503-2
- foxo3b: (malformed) AB + MO2-foxo3b ZDB-PUB-110920-27; (malformed) AB + MO1-foxo3b ZDB-PUB-110920-27
- bicdl1: (malformed) WT + MO1-bicdl1 + MO2-bicdl1 ZDB-PUB-100408-14
- rbfox1: (decreased functionality) WT + MO3-rbfox1 ZDB-PUB-150628-2; (decreased functionality) WT + MO4-rbfox1 ZDB-PUB-150628-2; (alternative mRNA splicing, via spliceosome process quality) WT + MO3-rbfox1 ZDB-PUB-150628-2
- sod2: (macrophage decreased amount) AB + MO1-sod2 ZDB-PUB-141112-3
- zeb2a: (morphology) WT + MO2-zeb2a ZDB-PUB-080327-2; (morphology) WT + MO1-zeb2a ZDB-PUB-080327-2
- iqce (IQ motif containing E): (mislocalised) ka14Tg + MO1-iqce ZDB-PUB-190925-14
- unm_m27: (quality) unm_m27<m27> (AB) ZDB-PUB-060503-2
- myo1cb: (edematous) WT + MO1-myo1cb ZDB-PUB-130708-12; (edematous) WT + MO2-myo1cb ZDB-PUB-130708-12
- smad4a: (decreased size) WT + MO6-smad4a ZDB-PUB-160802-5
- dre-mir-731: (heart looping decreased process quality) dre-mir-731<zf3567/zf3567> (AB) ZDB-PUB-220330-5; (heart contraction decreased rate) dre-mir-731<zf3567/zf3567> (AB) ZDB-PUB-220330-5; (heart contraction decreased rate) AB + MO1-dre-mir-731 ZDB-PUB-220330-5; 3 more
- eng: (increased size) eng<ump11/ump11>; ko05Tg; la116Tg (AB) ZDB-PUB-230602-39; (increased size) eng<mu130/mu130> ZDB-PUB-230303-39
- sfpq: (quality) sfpq<m427/m427> (AB) ZDB-PUB-060503-2; (morphology) sfpq<tr241/tr241> ZDB-PUB-970210-17; (quality) sfpq<hi1779Tg> ZDB-PUB-060503-2; 2 more
- dhv: (quality) dhv<mi144> ZDB-PUB-060503-2
- smarcd3b: (inverted) WT + MO2-smarcd3b ZDB-PUB-070122-28; (morphology) WT + MO1-smarcd3b ZDB-PUB-110701-10; (inverted) WT + MO1-smarcd3b ZDB-PUB-070122-28
- tfap2a: (edematous) TU + MO4-tfap2a ZDB-PUB-190605-5; (edematous) tfap2a<nt30/nt30> ZDB-PUB-190605-5
- lamc1: (quality) lamc1<hi3890Tg> ZDB-PUB-060503-2; (increased amount) AB + CRISPR1-lamc1 + CRISPR2-lamc1 ZDB-PUB-210928-13; (spatial pattern) AB + CRISPR1-lamc1 + CRISPR2-lamc1 ZDB-PUB-210928-13; 5 more
- kl: (increased amount) kl<zf3212/zf3212> (TU) ZDB-PUB-190912-13
- cfl1: (quality) cfl1<hi3736aTg> ZDB-PUB-060503-2
- klf2b: (decreased amount) klf2b<fdu033/fdu033> ZDB-PUB-200422-33; (increased amount) klf2b<fdu033/fdu033> ZDB-PUB-200422-33
- jupa: (adherens junction composition) AB + MO1-jupa ZDB-PUB-090106-12; (desmosome decreased amount) AB + MO1-jupa ZDB-PUB-090106-12; (cell-cell junction decreased amount) AB + MO1-jupa ZDB-PUB-090106-12; 5 more
- prss23: (morphology) WT + MO1-prss23 ZDB-PUB-121210-1
- wnt3a: (decreased functionality) WT + MO1-wnt3a ZDB-PUB-080306-16
- tbx1: (straight) tbx1<tm208/tm208> ZDB-PUB-130410-19; (decreased contractility) AB + MO2-tbx1 ZDB-PUB-100614-24; (decreased functionality) tbx1<tm208/tm208> ZDB-PUB-130410-19; 1 more
- foxc1b: (spatial pattern) foxc1b<ua1018/ua1018> (AB) ZDB-PUB-210204-1
- dhrs9: (decreased contractility) AB + MO1-dhrs9 ZDB-PUB-130309-4; (decreased functionality) AB + MO1-dhrs9 ZDB-PUB-130309-4
- sdad1: (quality) sdad1<hi297Tg> ZDB-PUB-060503-2
- pak1: (edematous) WT + MO1-pak1 ZDB-PUB-090629-31; (morphology) WT + MO1-pak1 ZDB-PUB-090629-31; (morphology) WT + MO2-pak1 ZDB-PUB-140516-11
- dharma: (quality) dharma<th211/th211> ZDB-PUB-060503-2
- sf3b5: (quality) sf3b5<hi2271Tg> ZDB-PUB-060503-2
- lmx1bb: (edematous) ki1Tg + MO1-lmx1bb ZDB-PUB-140524-3
- lrrk2 (leucine-rich repeat kinase 2): (morphology) AB + MO5-lrrk2 ZDB-PUB-110629-31
- rgs4: (edematous) rgs4<kbc2/kbc2> ZDB-PUB-210629-12
- slc1a2b: (edematous) slc1a2b<zh7/zh7> ZDB-PUB-211101-7
- unm_s624: (quality) unm_s624<s624> ZDB-PUB-060503-2
- orc4: (structure) WT + MO1-orc4 ZDB-PUB-190131-3
- thsd7aa: (mislocalised) AB + MO1-thsd7aa ZDB-PUB-160804-9
- apela (apelin receptor early endogenous ligand): (agenesis) apela<a141/a141> (AB/TL) ZDB-PUB-140317-12; (decreased size) apela<a141/a141> (AB/TL) ZDB-PUB-140317-12; (dysplastic) apela<zf438/zf438> ZDB-PUB-140106-3; 10 more
- ak5: (edematous) s843Tg + MO1-ak5 ZDB-PUB-161203-11; (edematous) WT + MO1-ak5 ZDB-PUB-161203-11; (edematous) WT + MO2-ak5 ZDB-PUB-161203-11
- rmrp: (edematous) rmrp<zf3563/zf3563> ZDB-PUB-190627-12
- il10rb: (quality) il10rb<hi3147Tg> ZDB-PUB-060503-2
- smarca4a: (constricted) smarca4a<s481/s481>; s843Tg ZDB-PUB-110214-21; (morphology) smarca4a<s481/s481>; s843Tg ZDB-PUB-110214-21; (morphology) smarca4a<s481/s481> ZDB-PUB-110214-21; 6 more
- igf1ra: (decreased size) WT + MO1-igf1ra + MO2-igf1ra ZDB-PUB-060531-4
- kics2: (spatial pattern) AB/EKW + MO1-kics2 ZDB-PUB-250119-2
- ctcf: (edematous) ctcf<upo370/upo370> ZDB-PUB-210915-2
- f5: (hemorrhagic) f5<sa13037/sa13037> ZDB-PUB-240615-6
- unm_s225: (quality) unm_s225<s225> ZDB-PUB-060503-2
- slc12a8: (edematous) WT + MO2-slc12a8 ZDB-PUB-161203-11; (edematous) s843Tg + MO1-slc12a8 ZDB-PUB-161203-11; (edematous) WT + MO1-slc12a8 ZDB-PUB-161203-11
- tomm70: (hypertrophic) WT + MO1-tomm70a ZDB-PUB-170214-312; (hypertrophic) twu34Tg + MO1-tomm70a ZDB-PUB-170214-312
- npas4l: (decreased strength) npas4l<s5/s5> ZDB-PUB-111205-10; (spatial pattern) npas4l<bns59/bns59>; s843Tg ZDB-PUB-160716-21; (decreased amount) WT + MO1-npas4l ZDB-PUB-211006-10; 5 more
- nup210: (edematous) TL + MO1-nup210 ZDB-PUB-170913-8
- fryl: (morphology) WT + MO1-fryl ZDB-PUB-151109-1; (morphology) f1Tg + MO1-fryl ZDB-PUB-151109-1
- mmp21: (position) twu34Tg + MO3-mmp21 ZDB-PUB-151006-2; (position) AB + MO3-mmp21 ZDB-PUB-151006-2; (embryonic heart tube left/right pattern formation decreased process quality) AB + MO4-mmp21 ZDB-PUB-220921-21; 6 more
- adnp2a: (blood absent) WT + MO1-adnp2a ZDB-PUB-121019-39; (edematous) WT + MO1-adnp2a ZDB-PUB-121019-39
- raf1a: (malformed) WT + MO1-raf1a ZDB-PUB-070711-24
- unm_zf629: (edematous) unm_zf629<zf629/zf629>; sj2Tg ZDB-PUB-141127-2
- chrm3a: (increased amount) WT + MO1-chrm3a ZDB-PUB-191022-5; (edematous) WT + MO1-chrm3a ZDB-PUB-191022-5
- urod: (quality) urod<tp61/tp61> ZDB-PUB-060503-2
- med12: (morphology) med12<ta76b/ta76b> ZDB-PUB-970210-17; (hyaluronic acid decreased amount) med12<t25870/t25870> ZDB-PUB-180724-6
- si:ch211-114c12.2: (quality) si:ch211-114c12.2<hi37Tg> ZDB-PUB-060503-2; (quality) si:ch211-114c12.2<hi2911bTg> ZDB-PUB-060503-2
- dyrk1b: (bilateral symmetry) WT + MO1-dyrk1b ZDB-PUB-091221-23; (physical object quality) WT + MO1-dyrk1b ZDB-PUB-091221-23
- tekt3: (edematous) s843Tg + MO1-tekt3 ZDB-PUB-161203-11; (edematous) WT + MO2-tekt3 ZDB-PUB-161203-11; (edematous) WT + MO1-tekt3 ZDB-PUB-161203-11
- drk: (quality) drk<cm11> ZDB-PUB-060503-2
- myh9a: (morphology) AB + MO3-myh9a ZDB-PUB-141203-64
- kars1: (quality) kars1<hi2586Tg> ZDB-PUB-060503-2
- unm_s206: (quality) unm_s206<s206> ZDB-PUB-060503-2
- etv5a: (edematous) WT + MO1-etv5a ZDB-PUB-160202-11
- dkc1: (edematous) WT + MO1-dkc1 ZDB-PUB-120203-6; (edematous) dkc1<elu3/elu3> (TU) ZDB-PUB-200620-13
- mef2aa: (contractility) AB + MO2-mef2aa ZDB-PUB-050823-2; (contractility) AB + MO1-mef2aa ZDB-PUB-050823-2
- lrp2a (low density lipoprotein receptor-related protein 2a): (morphology) twu277Tg + MO1-lrp2a ZDB-PUB-201003-9; (decreased size) twu277Tg + MO1-lrp2a ZDB-PUB-201003-9; (morphology) sd12Tg/sd12Tg + MO1-lrp2a ZDB-PUB-201003-9; 1 more
- cygb2: (determination of heart left/right asymmetry decreased process quality) cygb2<pt801a/pt801a>; y1Tg ZDB-PUB-231215-10; (determination of heart left/right asymmetry decreased process quality) cygb2<pt801b/pt801b>; y1Tg ZDB-PUB-231215-10; (determination of heart left/right asymmetry decreased process quality) cygb2<pt801a/pt801a> (AB) ZDB-PUB-231215-10
- ncbp2: (quality) ncbp2<hi1579Tg> ZDB-PUB-060503-2
- pola1: (quality) pola1<hi1146Tg> ZDB-PUB-060503-2
- LOC108190122: (neoplastic) gin1<zf56/+> ZDB-PUB-060816-4
- bysl: (quality) bysl<hi3351Tg> ZDB-PUB-060503-2
- ptpn21: (edematous) WT + MO1-ptpn21 ZDB-PUB-071001-19; (decreased size) y1Tg + MO1-ptpn21 ZDB-PUB-071001-19
- thnsl2: (morphology) WT + MO1-thnsl2 ZDB-PUB-151109-1
- cnot8: (edematous) cnot8<m1061/m1061> ZDB-PUB-141206-5
- myl4 (myosin, light chain 4, alkali; atrial, embryonic): (increased contractility) myl4<bw24/bw24>; bw6Tg ZDB-PUB-191119-1; (increased amount) myl4<bw24/bw24>; bw6Tg ZDB-PUB-191119-1; (decreased amount) myl4<bw24/bw24>; bw6Tg ZDB-PUB-191119-1; 2 more
- bcas2: (increased size) bcas2<hzu11/hzu11> (AB) ZDB-PUB-181130-2
- esco2: (edematous) WT + MO1-esco2 ZDB-PUB-110609-59
- hmgcrb: (mislocalised medially) hmgcrb<s617/s617> ZDB-PUB-070212-31; (mislocalised medially) hmgcrb<s617/s617>; twu34Tg ZDB-PUB-070212-31; (decreased size) hmgcrb<s617/s617> ZDB-PUB-070212-31
- cyp26a1: (edematous) cyp26a1<rw716/rw716> ZDB-PUB-140513-276; (edematous) WT + MO4-cyp26a1 + MO5-cyp26a1 ZDB-PUB-140513-276
- ift80: (edematous) AB + MO1-ift80 ZDB-PUB-100309-25
- stc1l: (edematous) stc1l<mi611/mi611> ZDB-PUB-210428-15; (edematous) stc1l<mi610/mi610> ZDB-PUB-210428-15; (edematous) stc1l<mi610/mi610> ZDB-PUB-250111-4
- pnpo: (morphology) AB + MO1-pnpo ZDB-PUB-191017-6; (linear) hn1Tg + MO1-pnpo ZDB-PUB-191017-6
- pkd2 (polycystic kidney disease 2): (cilium decreased length) AB + MO3-pkd2 ZDB-PUB-190625-10; (morphology) WT + MO6-pkd2 ZDB-PUB-080422-5; (decreased functionality) AB + MO3-pkd2 ZDB-PUB-190625-10; 4 more
- cwf19l2: (quality) cwf19l2<hi1537Tg> ZDB-PUB-060503-2
- mpzl1l: (edematous) WT + MO1-mpzl1l ZDB-PUB-140529-6; (edematous) WT + MO2-mpzl1l ZDB-PUB-140529-6; (edematous) WT + MO1-mpzl1l + MO4-tp53 ZDB-PUB-140529-6
- tamm41: (increased distribution) tamm41<rj109/rj109> ZDB-PUB-190303-7; (mitophagy increased occurrence) tamm41<rj109/rj109> ZDB-PUB-190303-7
- prl (prolactin): (edematous) prl<ihb183/ihb183> ZDB-PUB-160105-3; (edematous) prl<ihb182/ihb182> ZDB-PUB-160105-3
- ppp1r12a: (quality) ppp1r12a<hi2653Tg> ZDB-PUB-060503-2; (increased accumulation blood) ppp1r12a<hi2653Tg/hi2653Tg> ZDB-PUB-040708-1
- rhag: (edematous) WT + MO1-rhag ZDB-PUB-090318-12
- hat: (contractility) hat<te313/te313> ZDB-PUB-970210-25; (decreased strength) hat<te313/te313> ZDB-PUB-970210-25
- tars2: (edematous) NHGRI-1 + MO1-tars2 ZDB-PUB-230716-47
- pkd1a: (edematous) pkd1a<hu5855/hu5855> ZDB-PUB-140513-85; (edematous) pkd1a<zf1067/zf1067> ZDB-PUB-161224-10
- reep5: (morphology) twu34Tg + MO1-reep5 ZDB-PUB-200222-3; (linear) WT + MO1-reep5 ZDB-PUB-200222-3; (morphology) WT + MO1-reep5 ZDB-PUB-200222-3; 1 more
- prpf31: (edematous) WT + MO1-prpf31 ZDB-PUB-110803-38
- elmo1: (edematous) elmo1<kbc1/kbc1> ZDB-PUB-190605-10; (edematous) AB + MO2-elmo1 ZDB-PUB-100518-16
- unm_m446: (quality) unm_m446<m446> (AB) ZDB-PUB-060503-2
- naca: (edematous) WT + MO1-naca ZDB-PUB-090217-35; (quality) naca<hi5Tg> ZDB-PUB-060503-2
- cul3a: (inverted) twu34Tg + CRISPR1-cul3a ZDB-PUB-200506-13
- junba: (non-functional) AB/TU + MO1-junba ZDB-PUB-100719-23
- igf1rb: (decreased size) WT + MO1-igf1rb + MO2-igf1rb ZDB-PUB-060531-4
- isl1a: (edematous) AB + MO4-isl1a ZDB-PUB-150401-3; (increased distribution) s883Tg + MO4-isl1a ZDB-PUB-120718-2; (decreased functionality) isl1a<sa29/sa29> ZDB-PUB-090429-10; 2 more
- unm_zf628: (edematous) unm_zf628<zf628/zf628>; sj2Tg ZDB-PUB-141127-2
- aldh1l1: (morphology) WT + MO2-aldh1l1 ZDB-PUB-140513-121
- rac1a: (bilateral symmetry) AB/TL + MO1-rac1a ZDB-PUB-141218-8
- tubb4bb (tubulin, beta 4B class IVbb): (edematous) WT + MO2-tubb4b ZDB-PUB-161203-11; (edematous) WT + MO1-tubb4b ZDB-PUB-161203-11; (edematous) s843Tg + MO1-tubb4b ZDB-PUB-161203-11
- med10: (malformed) WT + MO1-med10 ZDB-PUB-070122-23; (malformed) WT + MO2-med10 ZDB-PUB-070122-23; (quality) med10<m686> (AB) ZDB-PUB-060503-2; 3 more
- ly75: (decreased functionality) WT + MO1-ly75 ZDB-PUB-130131-22
- pard6a: (linear) AB/TL + MO2-pard6a ZDB-PUB-211005-1; (morphology) AB/TL + MO2-pard6a ZDB-PUB-211005-1
- cdx1b: (shape) WT + MO1-cdx1b ZDB-PUB-090309-11
- cnga2a: (edematous) WT + MO1-cnga2a ZDB-PUB-161203-11; (edematous) WT + MO2-cnga2a ZDB-PUB-161203-11; (edematous) s843Tg + MO1-cnga2a ZDB-PUB-161203-11
- becn1: (mislocalised) AB + MO2-becn1 ZDB-PUB-140321-6; (increased distribution) AB + MO2-becn1 ZDB-PUB-140321-6; (physical object quality) AB + MO3-becn1 ZDB-PUB-140321-6; 2 more
- myh6: (quality) myh6<s459> ZDB-PUB-060503-2; (increased amount) myh6<s459/s459> ZDB-PUB-190528-20; (quality) myh6<m448> (AB) ZDB-PUB-060503-2; 6 more
- unm_s458: (quality) unm_s458<s458> ZDB-PUB-060503-2
- kcnk1b: (elongated) twu34Tg + MO1-kcnk1b ZDB-PUB-160423-2; (increased size) twu34Tg + MO1-kcnk1b ZDB-PUB-160423-2
- scn12aa: (hypoplastic) WT + MO1-scn12aa ZDB-PUB-100330-29; (malformed) WT + MO1-scn12aa ZDB-PUB-100330-29; (has fewer parts of type cardiac muscle cell) f2Tg + MO1-scn12aa ZDB-PUB-100330-29
- slc2a12: (edematous) WT + MO1-slc2a12 ZDB-PUB-141019-1; (edematous) WT + MO2-slc2a12 ZDB-PUB-141019-1; (blood circulation process quality) WT + MO2-slc2a12 ZDB-PUB-141019-1; 1 more
- tab2: (decreased functionality) AB + MO1-tab2 ZDB-PUB-100525-18; (decreased thickness) s843Tg + MO1-tab2 ZDB-PUB-100525-18; (elongated) s843Tg + MO1-tab2 ZDB-PUB-100525-18
- cep120: (edematous) WT + MO1-cep120 ZDB-PUB-141102-1
- ctr9: (malformed) ctr9<la961/la961> (AB) ZDB-PUB-110316-17; (hypoplastic) ctr9<la961/la961> (AB) ZDB-PUB-110316-17
- rbfox1l: (decreased functionality) WT + MO3-rbfox1l ZDB-PUB-151201-1
- cdt1: (decreased size) cdt1<zju601/zju601> (AB) ZDB-PUB-231114-23
- unm_s630: (quality) unm_s630<s630> ZDB-PUB-060503-2
- f11r.1: (quality) jam<tr254a/tr254a> ZDB-PUB-060503-2; (contractility) jam<tr254a/tr254a> ZDB-PUB-970210-25; (decreased strength) jam<tr254a/tr254a> ZDB-PUB-970210-25
- mmd: (dilated) AB + MO1-mmd ZDB-PUB-120724-8; (edematous) AB + MO1-mmd ZDB-PUB-120724-8
- rpl5a: (nucleate erythrocyte decreased amount) AB + MO1-rpl5a ZDB-PUB-160311-5
- hhatla: (increased distribution) WT + MO1-hhatla ZDB-PUB-201020-4; (increased amount) WT + MO1-hhatla ZDB-PUB-201020-4; (morphology) twu34Tg + MO1-hhatla ZDB-PUB-201020-4; 2 more
- cpsf4: (quality) cpsf4<hi1364bTg> ZDB-PUB-060503-2
- unm_m203: (quality) unm_m203<m203> (AB) ZDB-PUB-060503-2
- erbb2: (increased amount) erbb2<st61/st61> ZDB-PUB-180607-3; (cardiac muscle cell proliferation decreased occurrence) erbb2<st61/st61>; hsc4Tg ZDB-PUB-171204-46
- hel: (edematous) hel<tg287/tg287> ZDB-PUB-140224-11; (decreased strength) hel<tg287/tg287> ZDB-PUB-970210-25; (contractility) hel<tg287/tg287> ZDB-PUB-970210-25; 1 more
- tbx2b: (structure) s843Tg + MO5-tbx2b ZDB-PUB-080326-29; (structure) s883Tg; s896Tg + MO5-tbx2b ZDB-PUB-080326-29; (structure) s878Tg + MO5-tbx2b ZDB-PUB-080326-29
- kcnh1b: (edematous) AB/TU + MO1-kcnh1b ZDB-PUB-120830-39
- unm_m334: (quality) unm_m334<m334> (AB) ZDB-PUB-060503-2
- klhl24a: (morphology) AB + MO1-klhl24a ZDB-PUB-190205-8; (morphology) AB + MO2-klhl24a ZDB-PUB-190205-8
- atp6v1f: (quality) atp6v1f<hi1988Tg> ZDB-PUB-060503-2
- slc4a1a: (increased size) slc4a1a<tr265/tr265> ZDB-PUB-090814-13; (increased size) slc4a1a<tr265/tr265> ZDB-PUB-110719-26; (decreased functionality) slc4a1a<tr265/tr265> ZDB-PUB-090814-13
- cfdp1: (heart contraction decreased process quality) cfdp1<aa106/aa106>; twu34Tg ZDB-PUB-230812-44; (heart contraction process quality) cfdp1<aa106/+> ZDB-PUB-230812-44; (heart contraction process quality) cfdp1<aa106/aa106> ZDB-PUB-230812-44; 4 more
- skp1: (quality) skp1<hi3970Tg> ZDB-PUB-060503-2
- ruvbl2: (quality) ruvbl2<hi2394Tg> ZDB-PUB-060503-2; (quality) ruvbl2<fw039k/fw039k> ZDB-PUB-060503-2
- tmem88a: (morphology) twu34Tg + MO3-tmem88a + MO4-tmem88a ZDB-PUB-130816-37; (edematous) WT + MO3-tmem88a + MO4-tmem88a ZDB-PUB-130816-37
- gdpd5a (glycerophosphodiester phosphodiesterase domain containing 5a): (edematous) WT + MO1-gdpd5a ZDB-PUB-171206-2
- atp2a2b (ATPase sarcoplasmic/endoplasmic reticulum Ca2+ transporting 2b): (morphology) s843Tg + MO1-atp2a2b ZDB-PUB-190511-6; (edematous) s843Tg + MO1-atp2a2b ZDB-PUB-190511-6
- sky: (contractility) sky<ts254/ts254> ZDB-PUB-970210-25; (quality) sky<ts254/ts254> ZDB-PUB-060503-2; (decreased strength) sky<ts254/ts254> ZDB-PUB-970210-25
- pdcd10b (programmed cell death 10b): (dilated) WT + MO2-pdcd10b ZDB-PUB-090417-14
- vcla: (decreased functionality) WT + MO1-vcla ZDB-PUB-160310-11; (decreased contractility) WT + MO1-vcla ZDB-PUB-091023-12
- itpr1b: (inverted) AB/TL + MO1-itpr1b ZDB-PUB-200830-4
- hinfp: (quality) hinfp<hi286Tg> ZDB-PUB-060503-2
- foxj1b (forkhead box J1b): (centered) TU + MO1-foxj1b ZDB-PUB-090319-5; (right side of whole organism anterior-posterior axis) TU + MO1-foxj1b ZDB-PUB-090319-5
- cct3: (edematous) WT + MO1-cct3 ZDB-PUB-100119-20
- pxna: (decreased functionality) WT + MO3-pxna ZDB-PUB-160310-11; (decreased functionality) WT + MO2-pxna ZDB-PUB-160310-11; (focal adhesion absent) WT + MO2-pxna ZDB-PUB-160310-11
- tcf7l1b: (has extra parts of type cardiac muscle cell) f2Tg + MO1-tcf7l1b + MO4-tp53 ZDB-PUB-130703-37; (linear) f2Tg + MO1-tcf7l1b + MO4-tp53 ZDB-PUB-130703-37; (increased size) f2Tg + MO1-tcf7l1b + MO4-tp53 ZDB-PUB-130703-37
- gtpbp3: (increased amount) gtpbp3<zf2239/zf2239> (AB) ZDB-PUB-190328-4; (morphology) AB + MO2-gtpbp3 ZDB-PUB-160519-26; (mitochondrial crista shape) gtpbp3<zf2239/zf2239> (AB) ZDB-PUB-190328-4; 1 more
- etfa (electron transfer flavoprotein subunit alpha): (edematous) etfa<vu463/vu463> ZDB-PUB-130710-30; (blood plasma fatty) etfa<vu463/vu463> (AB) ZDB-PUB-150508-4
- ccm2l (CCM2 like scaffold protein): (increased size) AB/TU + MO4-ccm2l ZDB-PUB-151106-1
- tbcd: (edematous) WT + MO1-tbcd ZDB-PUB-161105-25
- smyd2a: (decreased contractility) WT + MO1-smyd2a ZDB-PUB-121016-26; (decreased functionality) WT + MO1-smyd2a ZDB-PUB-121016-26; (elongated) WT + MO2-smyd2a ZDB-PUB-120727-22; 7 more
- fbn3: (quality) fbn3<tt239> ZDB-PUB-060503-2
- atp1a2a (ATPase Na+/K+ transporting subunit alpha 2a): (mislocalised) TL + MO2-atp1a2a ZDB-PUB-070504-2; (mislocalised) TL + MO1-atp1a2a ZDB-PUB-070504-2
- pdcd7: (quality) pdcd7<hi1722Tg> ZDB-PUB-060503-2
- rbm24b: (edematous) zn1Tg + MO1-rbm24b ZDB-PUB-111027-38; (edematous) WT + MO1-rbm24b ZDB-PUB-111027-38; (edematous) AB + MO1-rbm24b ZDB-PUB-111027-38
- lnf: (quality) lnf<m551> (AB) ZDB-PUB-060503-2; (quality) lnf<m528> (AB) ZDB-PUB-060503-2
- sass6 (SAS-6 centriolar assembly protein): (edematous) sass6<p37mfa/+> (AB/TU) ZDB-PUB-071029-7
- vegfc: (anatomical region edematous) vegfc<um18/um18> ZDB-PUB-160914-3
- cox5aa: (edematous) WT + MO1-cox5aa ZDB-PUB-070907-25
- maml3: (decreased amount) maml3<cq131/cq131>; f1Tg ZDB-PUB-221228-3
- camk2b2: (edematous) WT + MO2-camk2b2 ZDB-PUB-090407-19
- fars2: (decreased functionality) AB + MO1-fars2 ZDB-PUB-240216-2; (decreased functionality) AB + MO2-fars2 ZDB-PUB-240216-2
- unm_m558: (quality) unm_m558<m558> (AB) ZDB-PUB-060503-2
- si:ch211-213d14.3: (decreased amount) si:ch211-213d14.3<zf3143/zf3143> ZDB-PUB-190507-8
- rcan3: (decreased distribution) WT + MO1-rcan3 ZDB-PUB-240107-4; (decreased amount) WT + MO1-rcan3 ZDB-PUB-240107-4; (decreased amount) rcan3<scu103/scu103> ZDB-PUB-240107-4; 3 more
- kif20a (kinesin family member 20A): (decreased functionality) WT + MO1-kif20a ZDB-PUB-180123-13; (decreased size) WT + MO1-kif20a ZDB-PUB-180123-13; (decreased functionality) WT + MO1-kif20a + MO4-tp53 ZDB-PUB-180123-13
- gdpd5b: (edematous) WT + MO1-gdpd5b ZDB-PUB-171206-2
- lamc3: (edematous) sd2Tg; y1Tg + CRISPR1-lamc3 ZDB-PUB-180209-2
- syne1b: (morphology) twu26Tg + MO2-syne1b ZDB-PUB-170615-9; (morphology) twu26Tg + MO1-syne1b ZDB-PUB-170615-9
- gon: (quality) gon<m407> (AB) ZDB-PUB-060503-2
- abce1: (quality) abce1<hi2453Tg> ZDB-PUB-060503-2
- cyp11a1.1: (edematous) s843Tg + MO3-cyp11a1.1 ZDB-PUB-190511-6; (morphology) s843Tg + MO3-cyp11a1.1 ZDB-PUB-190511-6
- chd3 (chromodomain helicase DNA binding protein 3): (morphology) WT + MO2-chd3 ZDB-PUB-151109-1
- linc.alien: (morphology) twu34Tg + MO1-linc.alien + MO2-linc.alien ZDB-PUB-170214-207
- sphk1: (duplicated) sphk1<ko811/ko811> ZDB-PUB-150425-7; (shape) sphk1<ko811/ko811> ZDB-PUB-150425-7; (split bilaterally) sphk1<ko811/ko811> ZDB-PUB-150425-7
- atrx (ATRX chromatin remodeler): (increased amount) atrx<zdf36/zdf36>; la781Tg ZDB-PUB-190411-8
- cftr (CF transmembrane conductance regulator): (edematous) cftr<scu101/scu101> ZDB-PUB-200624-12; (dysplastic) cftr<scu101/scu101> ZDB-PUB-200624-12; (mislocalised) cftr<pd1049/pd1049> ZDB-PUB-130403-23; 2 more
- prrx1b: (connective tissue replacement involved in inflammatory response wound healing increased occurrence) prrx1b<el491/el491> ZDB-PUB-210907-8
- slc25a37: (decreased functionality) slc25a37<t23027/t23027> ZDB-PUB-060313-13; (increased size) slc25a37<tm130d/tm130d> ZDB-PUB-060313-13; (decreased functionality) slc25a37<tm130d/tm130d> ZDB-PUB-060313-13; 7 more
- adora2aa: (decreased functionality) WT + MO1-adora2aa ZDB-PUB-130131-22
- unm_s609: (quality) unm_s609<s609> ZDB-PUB-060503-2
- slbp: (edematous) slbp<rw440/rw440> ZDB-PUB-140812-8
- snrnp200: (edematous) WT + MO1-snrnp200 ZDB-PUB-150703-2
- esrrgb: (edematous) WT + MO1-esrrgb ZDB-PUB-140513-127; (edematous) WT + MO2-esrrgb ZDB-PUB-140513-127
- cct7: (quality) cct7<hi2191Tg> ZDB-PUB-060503-2; (quality) cct7<hi800aTg> ZDB-PUB-060503-2; (quality) cct7<hi3979Tg> ZDB-PUB-060503-2
- pbx4: (quality) pbx4<b557/b557> ZDB-PUB-060503-2
- bmpr2a: (edematous) WT + MO2-bmpr2a ZDB-PUB-080226-7; (edematous) WT + MO1-bmpr2a ZDB-PUB-080226-7
- atg5: (structure) TU + MO1-atg5 ZDB-PUB-111122-13; (increased amount) AB + MO4-atg5 ZDB-PUB-140321-6; (increased distribution) AB + MO4-atg5 ZDB-PUB-140321-6; 4 more
- unm_m272: (quality) unm_m272<m272> (AB) ZDB-PUB-060503-2
- rps9: (nucleate erythrocyte decreased amount) rps9<la491/la491>; cz3325Tg (AB) ZDB-PUB-191022-3; (nucleate erythrocyte decreased amount) rps9<la490/la490>; cz3325Tg (AB) ZDB-PUB-191022-3
- dgn: (quality) dgn<m94> (AB) ZDB-PUB-060503-2; (quality) dgn<m372> (AB) ZDB-PUB-060503-2
- igf2a: (increased size) AB + MO1-igf2a ZDB-PUB-090921-16
- angpt2b: (edematous) WT + MO1-angpt2b ZDB-PUB-100223-30
- nop10: (quality) nop10<hi2578Tg> ZDB-PUB-060503-2
- rnf113a: (quality) rnf113a<hi3013Tg> ZDB-PUB-060503-2
- birc2: (quality) birc2<hi2026aTg> ZDB-PUB-060503-2
- snord118a: (edematous) snord118a<ue501/ue501>; s843Tg ZDB-PUB-200504-2
- mcm7: (edematous) WT + MO1-mcm7 ZDB-PUB-181018-8
- synpo2lb: (increased width) WT + MO1-synpo2lb ZDB-PUB-100317-14
- heatr1: (quality) heatr1<hi932Tg> ZDB-PUB-060503-2; (quality) heatr1<hi3028Tg> ZDB-PUB-060503-2; (quality) heatr1<y75/y75> (AB) ZDB-PUB-060503-2
- hsbp1b: (deformed) WT + MO1-hsbp1b + MO4-tp53 ZDB-PUB-140303-9; (deformed) WT + MO2-hsbp1b + MO4-tp53 ZDB-PUB-140303-9; (deformed) WT + MO1-hsbp1b ZDB-PUB-140303-9; 1 more
- apol1: (edematous) AB + MO3-apol1 ZDB-PUB-160504-7
- sall4: (edematous) sall4<nkz1/nkz1> ZDB-PUB-180809-8
- twn: (quality) twn<m359> (AB) ZDB-PUB-060503-2
- nphs1: (edematous) nphs1<mss102/mss102> (AB) ZDB-PUB-221004-9; (edematous) nphs1<mss103/mss103> (AB) ZDB-PUB-221004-9; (edematous) WT + MO1-nphs1 ZDB-PUB-130708-12
- tmem138: (position) twu34Tg + MO1-tmem138 ZDB-PUB-200522-20
- nav3: (tubular) sd7Tg + MO3-nav3 (TU) ZDB-PUB-220119-2; (malformed) sd7Tg + MO3-nav3 (TU) ZDB-PUB-220119-2; (edematous) nav3<zf4144/zf4144> (TU) ZDB-PUB-220119-2; 2 more
- ilk: (decreased contractility) ilk<m347/m347> ZDB-PUB-181130-13; (decreased contractility) ilk<m347/m347> ZDB-PUB-181127-44; (decreased amount) ilk<m347/m347> ZDB-PUB-181127-44; 3 more
- gan: (deformed) AB + MO1-gan ZDB-PUB-190911-9
- prpf3: (quality) prpf3<hi2791Tg> ZDB-PUB-060503-2
- ptgs1: (bilateral symmetry) WT + MO1-ptgs1 ZDB-PUB-140901-1
- polr3f: (quality) polr3f<hi3290bTg> ZDB-PUB-060503-2; (quality) polr3f<hi1942Tg> ZDB-PUB-060503-2
- lbx2 (ladybird homeobox 2): (increased size) lbx2<zf3010/zf3010> ZDB-PUB-180421-1; (increased size) lbx2<zf3009/zf3009> ZDB-PUB-180421-1
- dnajb6b: (hypertrophic) dnajb6b<xu0411Gt/xu0411Gt> (WIK) ZDB-PUB-130110-7; (increased amount) dnajb6b<xu0411Gt/xu0411Gt> ZDB-PUB-160920-5; (protein ubiquitination increased occurrence) dnajb6b<xu0411Gt/xu0411Gt> ZDB-PUB-220429-14; 1 more
- dchs1b: (blood circulation disrupted) AB/TU + MO1-dchs1b ZDB-PUB-150811-1
- myo9ab: (edematous) WT + CRISPR1-myo9ab ZDB-PUB-190810-1; (edematous) WT + CRISPR2-myo9ab ZDB-PUB-190810-1
- csrp3: (decreased contractility) WT + MO2-csrp3 ZDB-PUB-091023-12; (absent) csrp3<fdu30/fdu30> ZDB-PUB-190304-1
- dspb: (decreased amount) ia4Tg + MO1-dspb ZDB-PUB-180310-9; (decreased amount) ia16Tg + MO1-dspb ZDB-PUB-180310-9; (dilated) dspb<ia303/ia303> ZDB-PUB-231207-10; 1 more
- rbms3: (edematous) AB + MO1-rbms3 ZDB-PUB-121102-28
- anks3: (bilateral symmetry) WT + MO2-anks3 ZDB-PUB-150212-1
- snai1b: (increased amount) snai1b<bns351/bns351>; bns193Tg ZDB-PUB-210622-50
- slc8a1a (solute carrier family 8 member 1a): (quality) slc8a1a<m116/m116> (AB) ZDB-PUB-060503-2; (decreased size) zf209Tg + MO2-slc8a1a ZDB-PUB-200711-10; (decreased functionality) slc8a1a<m736/m736> ZDB-PUB-970210-25; 25 more
- rps7: (edematous) WT + MO1-rps7 ZDB-PUB-110520-25; (edematous) rps7<hi1034bTg/hi1034bTg> ZDB-PUB-140531-7
- prkd2: (physical object quality) prkd2<zf454/zf454> ZDB-PUB-110713-29; (quality) prkd2<s411> ZDB-PUB-060503-2; (lacks all parts of type endocardial cushion) WT + MO1-prkd2 ZDB-PUB-110713-29; 2 more
- dnmbp: (inverted) WT + MO2-dnmbp ZDB-PUB-160222-3
- tbx2a: (edematous) WT + MO4-tbx2a ZDB-PUB-131119-6; (edematous) WT + MO3-tbx2a ZDB-PUB-131119-6; (edematous) WT + MO5-tbx2a ZDB-PUB-131119-6
- arhgef7b: (decreased functionality) arhgef7b<m292/m292> (IND) ZDB-PUB-070629-9; (edematous) arhgef7b<m292/m292> ZDB-PUB-140513-393
- ttc12: (mislocalised) AB + MO1-ttc12 ZDB-PUB-221024-1; (determination of heart left/right asymmetry decreased process quality) AB + MO1-ttc12 ZDB-PUB-221024-1
